Organism: Homo sapiens
Source: ChIP-Atlas target genes
Method: ChIP-seq peaks within 1 kb of the transcription start site, averaged over public experiments; at most 1,000 genes are listed

Genes ranked by mean peak score (26):
ELL, VEGFA, CYP4F11, HBB, METTL6, EAF1, JMJD1C, H4C1, H3C1, CALM2, LGR6, MACROH2A1, REEP3, OAZ1, ARF1, SMC4, RPL13, SALL1, EIF5A, RPL10A, RNF220, UBE3C, RPS2, UBC, TEX19,
MYC

Factor: ING4 (inhibitor of growth family member 4)
